# PMC12146336-Data_Sheet_1.pdf-131-NR4A3_NR4A3

Organism: Homo sapiens
Source: Harmonizome dataset Rummagene Transcription Factor Associations 2026
Set type: transcription factor
Association: gene-transcription factor associations from automated text-mining of biomedical literature
Measurement: association by text-mining

Genes (20):
CXCL1, CXCL10, CXCL11, CXCL2, CXCL3, DENND5A, DUSP1, EFNA1, F2RL1, IER3, JUNB, KDM6B, LAMB3, NFKBIA, NR4A1, PLK2, RHOB, STAT5A, TUBB2A, ZC3H12A

Study: PMC12146336
